Transcription factor: ZNF143 (zinc finger protein 143)
Species: Homo sapiens
Database: ChEA3 tissue library, colon
Content: genes co-expressed with the factor in samples of this tissue

Co-expressed genes (300):
ZBTB11, GTF2B, RP11-849F2.7, MSH4, TMEM81, YWHAQP7, RBBP5, SPATA31H1, CFAP53, TWF1P1, FNDC7, TNFRSF10D, ASB10, HSF2, RP11-174O3.1, CD55, KRTDAP, RYR1, TMEM38A, ALLC, HSPA4, MEX3C, WDR47, RP11-959F10.6, AC107982.4,
SLC25A20P1, DIPK2A, SPATA22, HIPK4, ADAM5, CTB-164L20.1, GARIN5B, RP11-102M11.1, KLHL15, CCNB1IP1P1, C20orf173, EVPLL, TXNL4B, HNRNPCP1, LATS2, BFSP1, RHOT1P3, RNF148, DNAI2, PCDHAC1, TEKT3, IL31, SPINK8, OR4D2, ZNF92,
CFAP161, CFAP45, RFPL3S, SLC6A3, PRX, SNX16, SLC6A13, GUCY2D, CATSPERD, AP000438.4, RP11-2C24.5, VHLL, GPR156, CCDC62, IFNWP2, SPACDR, DBR1, AC090286.2, RPSAP52, RP3-477O4.5, SLC22A10, NUP210L, CTNNAL1, RLF, FAM47B,
ANKRD26P1, IFNA2, FBXO33, BAZ1A, KATNA1, DNAJA1, OR2C1, RP11-113K21.3, IL17F, RP11-125O5.2, GNAT1, ULBP3, ZNF34, DCDC2C, RANBP6, RP11-178C3.1, TTC41P, RBBP6, FABP12, IFNA12P, IFITM10, PCDHA13, EEF1DP8, CTB-60E11.11, SNHG28,
SPMAP1, PSD2, UBTFL6, RP11-342M1.6, WDR49, SPAG6, GOLGA6A, DCDC2B, LCA5, RP11-723O4.3, ZNF410, KRT18P17, CTD-3105H18.4, RPS27P29, FNIP1, AC024937.2, TFAMP1, C1DP2, TEX29, NOCT, FUT5, CCDC121, ATP6V1E1P1, RP11-582E3.4, ZSCAN12P1,
HELQ, CFAP43, SLC38A2, DLX2, IL17B, SLC10A5P1, RP11-29H23.5, CRYBA1, VN1R11P, GPR75, RP11-287D1.3, AC016831.6, GAGE10, CEP20, PCDHA8, PCDHA1, KLHL11, TNXA, DDX3X, RP11-1E1.2, BZW1P2, ABCB7, RP11-644F5.15, DRC11L, CTNNA1P1,
TUBA3GP, PPIL4, PAPOLB, CTSLP1, POLG2, CCNC, SMARCA5, GHC-602D8.2, AL590763.5, B3GALNT2, RP11-29H23.6, CHRNA10, SLC22A14, KCNJ4, UCP3, CTD-3138B18.4, SLCO1B7, ZNF878, RYBP, SLC7A5P1, HSPD1P10, ZNF622, TRAPPC8, DNAH17, ALOXE3,
C1DP4, RP11-1035H13.3, SMG1P2, SIRT1, PIP5K1A, RP11-792A8.1, TAF4B, TXNL1, SPTY2D1, ZNF597, SREK1IP1, BICD1P1, MAP1LC3B2, SLC22A16, NUTM2F, NUTM2E, TIGD3, CDKL4, AC109829.1, YTHDC1, RP11-1259L22.2, PKDREJ, ATP6V1A, RSPH10B2, AMD1,
CCDC138, GSC2, RNF133, RPS10-NUDT3, ZNF184, PPP2R2A, DCT, EIF5A2P1, THAP1, DNAH10, HBS1L, GS1-124K5.2, RP11-119H12.4, CCNT1, RP4-791K14.2, RAET1L, ARL13B, TBC1D15, RPSAP61, ATP6V1C1, STRN3, ZBTB46, TEKT1, ZKSCAN8P2, LGALS13,
COPS2, NKIRAS1, CPNE9, RP11-727F15.14, AC098592.6, BTG3, ZNF77, ENDOU, RLN3, TENT4B, HAT1, SENP3-EIF4A1, ZNF485, CST9L, TPRX2, AL022067.1, RPL4P6, KCNS1, SYCP2L, SKA2, RPL7P50, NAP1L1P1, PPP1R3F, ZNF833P, CPLX4,
POLB, SKP1P1, KYAT1, ZSCAN21, CTD-2008P7.6, PALS2, RP1-130H16.18, DIS3, RP11-361M10.3, SNIP1, LGALS16, AC093616.4, RSL1D1, CTSLP6, PMS2P6, LRRC23, TEX10, INTS2, NMB, TUBB8P7, RP11-434D2.11, KANSL2, DNAJA1P6, SUPV3L1, SAMD8,
PPP4R2, MAP2K1, CHD8, HOMER1, RP1-127B20.4, GOLGA6D, ATG16L1, CNTF, DNAH10OS, ESF1, RP11-147I3.1, ANKRD42, RP11-1167A19.6, DDX6, SCN4A, RP11-876N24.1, PLD6, ZBBX, RP11-728K20.1, VN1R13P, MEIOB, CTRB2, COL20A1, CFAP20, HMGB3P26
